Gene class: Elevated expression in adipose tissue (tissue)
Species: Homo sapiens
Database: Human Protein Atlas

Genes (221):
- MAP1LC3C: (tissue enhanced, 12.9 nTPM)
- LILRB5: (tissue enhanced, 16.0 nTPM)
- GPR146: (tissue enhanced, 43.1 nTPM)
- ADAMTS4: (tissue enhanced, 108.5 nTPM)
- TRHDE: (tissue enhanced, 11.1 nTPM)
- CPM: (tissue enhanced, 146.3 nTPM)
- DTX1: (tissue enhanced, 8.9 nTPM)
- EDN1: (tissue enhanced, 41.8 nTPM)
- SLC29A4: (tissue enhanced, 40.7 nTPM)
- MYMX: (group enriched, 7.1 nTPM)
- LYVE1: (tissue enhanced, 118.2 nTPM)
- GABRE: (tissue enhanced, 9.1 nTPM)
- ANGPTL7: (tissue enhanced, 15.5 nTPM)
- FABP4: (group enriched, 3555.6 nTPM)
- MEDAG: (tissue enhanced, 160.7 nTPM)
- C19orf12: (tissue enhanced, 110.6 nTPM)
- CALB2: (tissue enhanced, 96.3 nTPM)
- DGAT2: (group enriched, 447.0 nTPM)
- NPR1: (tissue enhanced, 63.0 nTPM)
- PDE3B: (tissue enhanced, 60.6 nTPM)
- IL20: (tissue enhanced, 1.6 nTPM)
- ECM2 (extracellular matrix protein 2): (tissue enhanced, 116.6 nTPM)
- F2RL3: (tissue enhanced, 18.9 nTPM)
- PLIN2: (tissue enhanced, 617.1 nTPM)
- NOTCH4: (tissue enhanced, 22.4 nTPM)
- ADRA2A: (tissue enhanced, 46.9 nTPM)
- SLC19A3: (tissue enhanced, 43.6 nTPM)
- GHR: (tissue enhanced, 79.5 nTPM)
- EBF2: (tissue enhanced, 16.7 nTPM)
- PRRT4: (group enriched, 15.6 nTPM)
- SLC7A10: (group enriched, 30.2 nTPM)
- ACVR1C (activin A receptor type 1C): (tissue enriched, 29.3 nTPM)
- MT1M (metallothionein 1M): (tissue enhanced, 989.3 nTPM)
- HEPACAM: (tissue enhanced, 14.8 nTPM)
- PRXL2A: (tissue enhanced, 380.6 nTPM)
- PLAAT5 (phospholipase A and acyltransferase 5): (tissue enhanced, 15.5 nTPM)
- TNN: (tissue enhanced, 11.3 nTPM)
- SOX17 (SRY-box transcription factor 17): (tissue enhanced, 46.8 nTPM)
- PLAAT3: (tissue enhanced, 299.2 nTPM)
- CCDC178: (tissue enhanced, 10.3 nTPM)
- STEAP4: (tissue enhanced, 106.6 nTPM)
- IRX6: (tissue enhanced, 9.2 nTPM)
- LEP: (group enriched, 288.5 nTPM)
- TIMP4: (tissue enhanced, 229.4 nTPM)
- LOC128071544: (tissue enhanced, 1.2 nTPM)
- ADIRF: (tissue enhanced, 1337.8 nTPM)
- GALNT15: (tissue enhanced, 132.1 nTPM)
- CEBPA: (group enriched, 92.7 nTPM)
- MUC16: (group enriched, 6.5 nTPM)
- SMIM39: (tissue enhanced, 1.1 nTPM)
- G0S2 (G0/G1 switch 2): (tissue enhanced, 755.3 nTPM)
- FMO2: (tissue enhanced, 65.4 nTPM)
- KLB: (tissue enhanced, 18.4 nTPM)
- ASPH: (tissue enhanced, 362.0 nTPM)
- GYG2: (tissue enhanced, 146.8 nTPM)
- UPK3B: (group enriched, 113.3 nTPM)
- TNFRSF8: (tissue enhanced, 5.1 nTPM)
- PFKFB1: (group enriched, 26.6 nTPM)
- PKHD1L1: (tissue enhanced, 22.1 nTPM)
- SCD: (tissue enhanced, 1158.4 nTPM)
- MRAP: (group enriched, 73.5 nTPM)
- SEMA3G (semaphorin 3G): (tissue enhanced, 67.3 nTPM)
- C11orf91: (tissue enhanced, 4.4 nTPM)
- ABCD2: (tissue enhanced, 14.8 nTPM)
- ADM: (tissue enhanced, 339.7 nTPM)
- CDKN2C: (tissue enhanced, 92.4 nTPM)
- C14orf180 (chromosome 14 open reading frame 180): (tissue enhanced, 38.7 nTPM)
- STAT5A: (tissue enhanced, 74.1 nTPM)
- MT1A: (tissue enhanced, 475.7 nTPM)
- ENSG00000267561: (tissue enhanced, 18.1 nTPM)
- WNT11: (tissue enhanced, 35.7 nTPM)
- TRARG1: (group enriched, 95.3 nTPM)
- FZD4: (tissue enhanced, 112.7 nTPM)
- ACSL1 (acyl-CoA synthetase long chain family member 1): (tissue enhanced, 680.0 nTPM)
- ADRA1A: (tissue enhanced, 20.5 nTPM)
- THRSP: (tissue enhanced, 197.2 nTPM)
- NPY5R: (tissue enhanced, 6.7 nTPM)
- CFD: (tissue enhanced, 1421.6 nTPM)
- MCAM: (group enriched, 312.2 nTPM)
- CETP: (group enriched, 31.4 nTPM)
- MYC: (tissue enhanced, 250.6 nTPM)
- HRCT1: (tissue enhanced, 28.5 nTPM)
- CLDN15: (group enriched, 69.3 nTPM)
- SPX: (tissue enhanced, 104.7 nTPM)
- PFKFB3: (tissue enhanced, 314.1 nTPM)
- ASPNAT: (group enriched, 40.9 nTPM)
- MTARC1: (tissue enhanced, 160.5 nTPM)
- TMEM132C: (tissue enhanced, 28.6 nTPM)
- CCDC85A: (tissue enhanced, 11.8 nTPM)
- ITIH5: (tissue enhanced, 105.7 nTPM)
- CIDEC: (group enriched, 704.3 nTPM)
- NWD2: (tissue enhanced, 2.3 nTPM)
- CLEC3B: (tissue enhanced, 460.6 nTPM)
- RETSAT: (tissue enhanced, 231.9 nTPM)
- GSC: (tissue enhanced, 4.0 nTPM)
- CAVIN2: (tissue enhanced, 154.8 nTPM)
- ANGPTL4: (tissue enhanced, 188.0 nTPM)
- SVEP1 (sushi, von Willebrand factor type A, EGF and pentraxin domain containing 1): (tissue enhanced, 36.6 nTPM)
- LVRN: (group enriched, 10.3 nTPM)
- ACKR1: (tissue enhanced, 387.8 nTPM)
- GPD1: (tissue enhanced, 572.7 nTPM)
- CD300LG: (tissue enhanced, 123.7 nTPM)
- PROCR: (tissue enhanced, 120.1 nTPM)
- IL10: (tissue enhanced, 5.5 nTPM)
- CHRDL1: (tissue enhanced, 176.6 nTPM)
- ANGPT4: (tissue enhanced, 6.9 nTPM)
- ADH1B: (tissue enhanced, 1408.8 nTPM)
- CLMP: (tissue enhanced, 59.3 nTPM)
- MMP19: (tissue enhanced, 37.8 nTPM)
- ENSG00000203546: (tissue enhanced, 1.1 nTPM)
- TNMD: (tissue enhanced, 22.3 nTPM)
- SHOX2: (tissue enhanced, 5.4 nTPM)
- GLDN: (tissue enhanced, 17.3 nTPM)
- PNPLA2 (patatin like domain 2, triacylglycerol lipase): (tissue enhanced, 487.2 nTPM)
- SNAI1: (tissue enhanced, 28.6 nTPM)
- FFAR4: (group enriched, 3.8 nTPM)
- ALOX15: (tissue enhanced, 35.2 nTPM)
- ENSG00000289491: (tissue enhanced, 1.9 nTPM)
- FRMD4A: (tissue enhanced, 53.0 nTPM)
- SRPX2: (tissue enhanced, 29.6 nTPM)
- BTNL9: (tissue enhanced, 235.9 nTPM)
- PTX3: (tissue enhanced, 230.2 nTPM)
- MGST1: (tissue enhanced, 1028.7 nTPM)
- FBN1: (tissue enhanced, 49.5 nTPM)
- DKK1: (tissue enhanced, 20.7 nTPM)
- GPIHBP1: (tissue enhanced, 85.2 nTPM)
- PLIN4: (tissue enhanced, 715.6 nTPM)
- CIDEA: (group enriched, 207.5 nTPM)
- RDH5: (tissue enhanced, 88.7 nTPM)
- ARHGEF15: (tissue enhanced, 44.7 nTPM)
- CD248: (tissue enhanced, 219.6 nTPM)
- ENSG00000291313: (tissue enhanced, 2.1 nTPM)
- CCN5 (cellular communication network factor 5): (tissue enhanced, 422.9 nTPM)
- PRG4: (tissue enhanced, 87.0 nTPM)
- THBS4: (tissue enhanced, 203.6 nTPM)
- HAS1: (tissue enhanced, 46.2 nTPM)
- ADGRL4: (tissue enhanced, 64.3 nTPM)
- MEOX2: (tissue enhanced, 38.4 nTPM)
- GRK3: (tissue enhanced, 19.8 nTPM)
- PLXNA4 (plexin A4): (tissue enhanced, 13.0 nTPM)
- POLN: (tissue enhanced, 2.2 nTPM)
- TACR1: (tissue enhanced, 6.2 nTPM)
- GPBAR1: (tissue enhanced, 29.9 nTPM)
- HOXC9 (homeobox C9): (tissue enhanced, 10.7 nTPM)
- BNC1: (tissue enhanced, 14.2 nTPM)
- VIT: (tissue enhanced, 33.7 nTPM)
- SOCS3: (tissue enhanced, 480.4 nTPM)
- MYEOV: (tissue enhanced, 5.5 nTPM)
- MMD: (tissue enhanced, 142.9 nTPM)
- CD36: (tissue enhanced, 1439.4 nTPM)
- FGFBP2 (fibroblast growth factor binding protein 2): (tissue enhanced, 27.5 nTPM)
- ADIPOQ: (group enriched, 843.2 nTPM)
- SRPX (sushi repeat containing protein X-linked): (tissue enhanced, 206.2 nTPM)
- ADAMTS9: (tissue enhanced, 39.1 nTPM)
- LRRN4: (group enriched, 7.8 nTPM)
- APOLD1: (tissue enhanced, 116.6 nTPM)
- FFAR3: (tissue enhanced, 3.8 nTPM)
- TNFSF14: (group enriched, 24.3 nTPM)
- DEPP1: (tissue enhanced, 858.3 nTPM)
- CR1: (tissue enhanced, 12.4 nTPM)
- HAS2: (tissue enhanced, 21.2 nTPM)
- ENSG00000257767: (tissue enhanced, 60.1 nTPM)
- FAM89A: (tissue enhanced, 56.3 nTPM)
- RBP7: (tissue enhanced, 390.0 nTPM)
- KANK4: (tissue enhanced, 10.1 nTPM)
- MSLN: (tissue enhanced, 89.2 nTPM)
- AOC3: (tissue enhanced, 397.0 nTPM)
- RARRES1: (tissue enhanced, 233.7 nTPM)
- GFPT2: (tissue enhanced, 107.6 nTPM)
- MMP3: (tissue enhanced, 99.1 nTPM)
- EBF3: (tissue enhanced, 15.8 nTPM)
- ACACB: (tissue enhanced, 171.9 nTPM)
- PLIN1: (group enriched, 898.1 nTPM)
- LIPE: (group enriched, 783.5 nTPM)
- LPL: (tissue enhanced, 880.1 nTPM)
- PPARG: (tissue enhanced, 153.2 nTPM)
- SPRY1: (tissue enhanced, 225.1 nTPM)
- CXCL3 (C-X-C motif chemokine ligand 3): (tissue enhanced, 19.5 nTPM)
- PCOLCE2: (tissue enhanced, 82.3 nTPM)
- OR51E1: (tissue enhanced, 5.4 nTPM)
- INHBB: (tissue enhanced, 49.6 nTPM)
- LHX6: (tissue enhanced, 15.1 nTPM)
- CALCRL (calcitonin receptor like receptor): (tissue enhanced, 66.3 nTPM)
- CD209: (tissue enhanced, 32.0 nTPM)
- EBF1: (tissue enhanced, 35.4 nTPM)
- AVPR2: (tissue enhanced, 9.6 nTPM)
- AGPAT2: (tissue enhanced, 348.8 nTPM)
- OPN4 (opsin 4): (tissue enhanced, 1.2 nTPM)
- ADAMTS15: (tissue enhanced, 23.8 nTPM)
- CXCR1: (tissue enhanced, 12.3 nTPM)
- GPR4: (tissue enhanced, 38.2 nTPM)
- F13A1: (tissue enhanced, 217.7 nTPM)
- IL6: (tissue enhanced, 187.7 nTPM)
- AQP7: (tissue enhanced, 200.1 nTPM)
- AKR1C2: (tissue enhanced, 316.8 nTPM)
- SPAAR: (tissue enhanced, 11.7 nTPM)
- TM4SF19: (tissue enhanced, 5.8 nTPM)
- HOXC12 (homeobox C12): (group enriched, 1.1 nTPM)
- ENSG00000289791: (tissue enhanced, 1.1 nTPM)
- PKD1L2 (polycystin 1 like 2 (gene/pseudogene)): (tissue enhanced, 7.5 nTPM)
- NMB: (tissue enhanced, 75.6 nTPM)
- ENSG00000289809: (tissue enhanced, 4.3 nTPM)
- SLC16A7: (tissue enhanced, 18.8 nTPM)
- LRP1: (tissue enhanced, 102.4 nTPM)
- LGALS12: (tissue enhanced, 73.5 nTPM)
- PROKR1: (tissue enhanced, 1.5 nTPM)
- FASN: (tissue enhanced, 364.3 nTPM)
- CNR1: (tissue enhanced, 18.3 nTPM)
- PALMD: (tissue enhanced, 122.7 nTPM)
- EN1: (group enriched, 3.4 nTPM)
- AQP7B: (tissue enriched, 29.7 nTPM)
- ITLN1: (group enriched, 714.6 nTPM)
- GPAM: (tissue enhanced, 287.2 nTPM)
- TNFRSF4: (tissue enhanced, 9.6 nTPM)
- PRKAR2B: (tissue enhanced, 159.6 nTPM)
- CAV2: (tissue enhanced, 213.4 nTPM)
- MEOX1: (tissue enhanced, 31.3 nTPM)
- FOSL1 (FOS like 1, AP-1 transcription factor subunit): (tissue enhanced, 51.3 nTPM)
- CLDN5 (claudin 5): (tissue enhanced, 424.4 nTPM)
- KCNIP2: (tissue enhanced, 213.5 nTPM)
- IL2RA: (tissue enhanced, 17.5 nTPM)
